GO term: mRNA (cytidine-5-)-methyltransferase activity
Species: Drosophila melanogaster
Database: Gene Ontology annotations
Description: Catalysis of the reaction: a cytidine in mRNA + S-adenosyl-L-methionine = a 5-methylcytidine in mRNA + H+ + S-adenosyl-L-homocysteine.
Identifier: GO:0062152
Synonyms: mRNA (cytosine-5-)-methyltransferase activity
Parent terms: is a mRNA methyltransferase activity
Aspect: molecular function
Evidence codes: TAS traceable author statement

Genes annotated directly (1):
- Nsun2 (NOP2-Sun domain family, member 2): enables, TAS PMID:41188020
